Category: Neuronal function: synaptic function: neurotransmitter receptor
Species: Caenorhabditis elegans
Database: WormCat

Genes (37):
- gar-3 (Muscarinic acetylcholine receptor gar-3)
- frpr-3 (G-protein coupled receptors family 1 profile domain-containing protein)
- dop-5 (G-protein coupled receptors family 1 profile domain-containing protein)
- ser-4 (G-protein coupled receptors family 1 profile domain-containing protein)
- avr-14 (Ig-like domain-containing protein;Neurotransmitter-gated ion-channel ligand-binding domain-containing protein)
- frpr-17 (G-protein coupled receptors family 1 profile domain-containing protein)
- unc-49 (Gamma-aminobutyric acid receptor subunit beta;Neur_chan_memb domain-containing protein;Neurotransmitter-gated ion-channel ligand-binding domain-containing protein;Neurotransmitter-gated ion-channel transmembrane domain-containing protein;uncharacterized protein)
- deg-3 (Acetylcholine receptor subunit alpha-type deg-3)
- mgl-2 (G-protein coupled receptors family 3 profile domain-containing protein)
- frpr-1 (putative G-protein coupled receptor frpr-1)
- dop-6 (G-protein coupled receptors family 1 profile domain-containing protein)
- lev-8 (AcetylCholine Receptor)
- acr-8 (AcetylCholine Receptor)
- dop-3 (Dopamine receptor 3)
- acr-16 (Acetylcholine receptor subunit alpha-type acr-16)
- dop-2 (Dopamine receptor 2)
- gar-2 (G-protein coupled receptors family 1 profile domain-containing protein;Muscarinic acetylcholine receptor gar-2)
- gbb-1 (G-protein coupled receptors family 3 profile domain-containing protein;Gamma-aminobutyric acid type B receptor subunit 1)
- dop-4 (Dopamine receptor 4)
- nmr-1 (LITAF domain-containing protein)
- F36D4.4 (G-protein coupled receptors family 1 profile domain-containing protein)
- lev-1 (Acetylcholine receptor subunit beta-type lev-1)
- mgl-1 (G-protein coupled receptors family 3 profile domain-containing protein;putative metabotropic glutamate receptor mgl-1)
- fshr-1 (G-protein coupled receptors family 1 profile domain-containing protein)
- ser-3 (G-protein coupled receptors family 1 profile domain-containing protein)
- unc-46 (Lysosome-associated membrane glycoprotein 5)
- acr-20 (AcetylCholine Receptor)
- tyra-3 (G-protein coupled receptors family 1 profile domain-containing protein)
- ser-1 (G-protein coupled receptors family 1 profile domain-containing protein)
- nmr-2 (Ionotropic glutamate receptor C-terminal domain-containing protein;PBPe domain-containing protein)
- gbb-2 (Gamma-aminobutyric acid type B receptor subunit 2)
- frpr-5 (G-protein coupled receptors family 1 profile domain-containing protein;G_PROTEIN_RECEP_F1_2 domain-containing protein)
- lgc-37 (Ligand-Gated ion Channel)
- unc-47 (Vesicular GABA transporter)
- acr-12 (AcetylCholine Receptor)
- dop-1 (Dopamine receptor 1)
- ser-7 (G-protein coupled receptors family 1 profile domain-containing protein)
